Organism: Rattus norvegicus
Source: Gene Ontology annotations
Aspect: biological process
Evidence codes: IDA direct assay; IEA electronic annotation; IMP mutant phenotype; ISO sequence orthology

Genes annotated directly (4):
- Cttn (cortactin): involved in, IDA (occurs in glutamatergic synapse; occurs in hippocampal formation) PMID:14684878; IMP (occurs in glutamatergic synapse; occurs in hippocampal formation) PMID:14684878
- Arhgap44 (Rho GTPase activating protein 44): involved in, IEA; ISO
- Sarm1 (sterile alpha and TIR motif containing 1): involved in, IDA (occurs in glutamatergic synapse; occurs in hippocampal formation) PMID:21555464; IMP (occurs in glutamatergic synapse; occurs in hippocampal formation) PMID:21555464
- Stau1 (staufen double-stranded RNA binding protein 1): involved in, IDA (occurs in glutamatergic synapse; occurs in hippocampal formation) PMID:21635779; IMP (occurs in glutamatergic synapse; occurs in hippocampal formation) PMID:21635779

Genes annotated directly: involved in, ISO (5):
- Dlgap3 (DLG associated protein 3)
- Dlgap4 (DLG associated protein 4)
- Drd1 (dopamine receptor D1)
- Filip1 (filamin A interacting protein 1)
- Rap1b (RAP1B, member of RAS oncogene family)

Further genes annotated to more specific terms (12):
Abi3, Cabp1, Cap1, Cfl1, Ctnna2, Dixdc1, Itpka, Pfn1, Pfn2, Sptb, Wasf1, Wasf3

GO term: modification of postsynaptic structure
Any process that modifies the structure of a postsynapse.
Identifier: GO:0099010
Parent terms: is a modification of synaptic structure
Child terms with annotated genes: modification of postsynaptic actin cytoskeleton (13)
